Tbp (TATA box binding protein) (part 2 of 4)
Mus musculus, TFLink, small- and large-scale evidence

Targets, continued:
Tial1 Smc4 Gimap4 Yme1l1 Gzme Nr2e3 Gbp6 Actn4 Rab3gap1 LTO1 Elovl2 Adh6b Ndst2 Sgce Ache Lrg1 Large2 Or5b95 Gtf2f1 Sh2d4a Ncoa1 Zfp974 Rfk Gse1 Lekr1
Ess2 Ano3 Prkcd Rnf150 Rnf170 Grhpr Ptgs2 Gmppa Srsf10 Hhatl Tktl1 Nkx3-1 Lacc1 Bud31 Pigf Trir Foxo4 Chrm2 Anks4b Pax9 Myo9b Fstl4 Bckdhb Drc5 Xpc
Pgrmc1 Znrd2 Cdcp1 Camk4 Pcdhgb5 Serpinb9b Zfand1 Gm38392 Zfp236 Vps37c Mycbp2 Gm3453 Miga1 Aspscr1 Ndor1 Lsm11 Popdc1 Rhoh Prickle1 Irx4 Gm9925 Ctbs Greb1 Nynrin Soat2
Kat2b Hook1 Ctdspl Magel2 Ndufa10 Aasdh Pde4c Hoxd12 Ccnl2 Yjefn3 Frmd5 Lamp5 Gemin7 Lhfpl5 Rap1b Eif2d Tekt1 Bard1 Psmb7 Gna13 Fam131b Adam34 Adamts18 Rasal3 Cep78
Kcnk12 Vmn2r56 Golph3l Itih4 Slf1 Ppa2 Tcf25 Wdr83os Maoa E2f6 Plscr3 Kif17 Stab2 Smcr8 Ctdp1 Tnfaip3 Sncb Tmem186 Cstf1 Cyp3a44 Cox8c Drc12 Dysf Pex12 Ube2k
Dner Mrpl13 Myog Ormdl3 Asb13 Wsb1 Lemd1 Flcn Ndufv2 Scube3 Hspa5 Glb1l Tardbp Lrp6 Fbn1 Nr1i3 Trmt61a Hbq1a Psmc2 Nrg3 Fam98c Rgs2 Pcdh12 Mtmr7 Tpx2
Adck5 Usp12 Tgm2 Mrps24 Nphs2 Tyms Zfp40 Adcyap1r1 Arrdc1 Yeats4 Med14 Svs4 Samd8 Cacng7 Trh Psat1 Mettl4 Zfp950 Mtmr1 Meig1 Mab21l3 Fbxw2 Neurod4 Canx Adam2
Tfe3 Tp63 Fndc11 Ca1 Dtd2 Zfp703 Sart1 Gm21738 Galk2 Nr6a1 Tsga10ip Edn3 Itga2b Nbdy Or5aq1 Evpl Dusp23 Ubqln2 Dcx Plxnd1 Ascc1 Pstk Acadvl Sh3tc2 Zfp800
Vps26c Nrde2 Pter Col20a1 Pde4dip Actn3 Hcn3 Slc22a20 Mul1 Gm27029 Cstdc2 Snx33 Sanbr Fancc Pi16 Zfp263 Rdh10 Dnmt3b Obi1 Scnn1a Gm14325 Asgr2 Apol7a Gcn1 Rbbp8nl
Ciao3 Gfap Ttyh2 Spred1 Chtf18 Psma3 Tk1 Gatm Rsf1 Ifi27 Ubfd1 Kars1 Akr1c13 Shisa6 Mettl14 Clec4d Ythdf2 Gm28778 Sgk3 Il6 Zfp446 Sprr2b Tmsb15b1 Plrg1 Usp39
Chmp2b Alx1 Rgs21 Cst3 Casp6 Snw1 Agap3 Nup50l Dhx32 Polr3k Hoxb13 Rragc Hes7 Wipf3 Adcy10 Smpx Spin2c Kif20b Myoc Hoxa4 Cyp4f15 Eif3g Slc6a3 Katnal1 Shisa2
Aagab Stam2 Plcxd1 Nlgn3 Pcf11 Zfp664 Mrfap1 Ift88 Rrp7a Pmf1 Ninj2 Trim12a Sfr1 Fastkd3 Axin1 Wfs1 Ank Zfp879 Pithd1 Zic5 Elac1 Chac2 Ccdc92 Tbx5 Apbb2
Nudt3 Polm Kbtbd12 Ezr Cenpf Dlec1 Micall1 Trappc5 Shank3 Foxj2 Mtnd2 Spart Fancg Trbc1 Slx9 Snta1 E2f4 Ptprj Ubn1 Gm14412 Adck2 Trpm4 Sco2 Mfap1b Gria4
Gch1 Zfp563 Smyd3 Cdc27 Galc Notch3 Rogdi Pfkfb4 Fmnl2 Gm42878 Fam174a Cwf19l1 Cela2a 3830403N18Rik Myzap Rab2b Arhgef39 Il10rb Necab1 Ptpn18 Spc24 Nog Hnrnpa3 Cyp26a1 Cebpa
Fam161a Tomm5 Atad3a Gk5 Lvrn Npcd Eml4 Brms1l Rcor2 Fnbp1 Ubxn10 Hars1 Dnajb11 Cstf2 Mob1a Pik3ip1 Ces3b Atad2 Tomm40 Sh3kbp1 Orc5 Tafa4 Angptl2 Ptprf Pus10
Ugt1a6a Vwa3a Serpinb6b Gm14137 Cxcl12 Crygs Nlrp14 Gpkow Fscn2 Ints3 Il33 Tmed2 St7l Gen1 Smyd1 Kdm6b Zfp777 Gdpd2 Ric1 Amdhd1 Cplane1 Ighmbp2 Rassf1 Kif9 Nlrp1b
Rock1 Plcb3 Src Islr2 Psen1 Tmf1 Pias3 Dhdds Glod4 Bsph2 Hsd17b13 Phf23 Iftap Egr3 Dpy19l3 Zcchc18 Slc35e1 Mrm2 Naa20 Rasef Rftn1 Mob1b Rragd Zswim3 Pjvk
Spaca6 Tctn1 Nsa2 Zfp768 Abcd1 Cenpk Mib1 Tapbp Entpd2 A830031A19Rik Gria3 Rnaseh2b Lysmd3 Plxna4 Trabd Ldhal6b Otop1 Bach2 Gsc Plekha1 Arfgap1 Vps51 Fgfr3 Septin6 Mlh3
Tmtc2 Ctcf Fkbp6 Tnfrsf8 Tor3a Gxylt1 Arvcf Pttg1ip2 Gpr132 Asah1 Spz1 Ect2l Ipp Tmem234 Lhx4 Dgkq Mcts1 Asb6 Pigp Cyba Hypk Nfkb1 Tigd5 Adcy3 Pld4
Plekhh1 Calhm6 Ptrhd1 Kcnk9 Rpl29 Hsd3b3 Fam114a1 Naa40 Il5 Insc Nol6 Ngly1 Actr2 Smn1 Klf8 Abhd14a Trib3 Hsf1 Lage3 Slc16a4 Prdm15 Shroom1 Khk Zfp740 Tex38
Dctd Sema6d Il18r1 Trim71 Scamp3 Rln3 Smc3 Col5a2 Hlx Chmp1a Cd37 Rad51ap2 Polr1c Gtsf1 Uba1 Kcnj10 Ecm2 Ift70a1 Arhgef11 Crk Col4a2 Sftpc Aplp1 Adgrg5 Lmod2
Kcng1 Btg1 Npsr1 Sec22b Pqbp1 Commd5 Or7a36 Arrb2 Zc3hav1 Prrx2 Igsf8 Efr3a Vdac2 Cox14 Kat14 Apc Acy1 Rem2 Timm10b Zfp994 Clybl Ptx3 Atp5po Tpst2 Polk
Ccdc83 Nanp Adar Nfam1 Ino80d Sox7 Atp13a1 1700109H08Rik Aif1l Hrh3 Brk1 Alpk3 Trit1 Myo18a Hspa13 Tgfb1i1 Efemp2 Afg3l2 Gins4 Cul4a Adgb Ppp2r5c Svopl Zc3h3 Wdr75
Ece2 Recql5 Rhobtb1 Il1b Mrps6 Apoc2 Epha10 Fbxo16 Calcb Mrap Garin5a Them6 Aurka Ube3d Tcaf2 Gm20379 Ikbkb Fchsd2 Kdm4a Phf21a Adss2 Zfp110 Btf3 Prlhr Fmnl1
Polr1a Tango6 Slc2a13 Coil Kat5 Meikin Cyb5a Clcn2 Pi4k2b Rb1 Slc38a10 Zfp784 Cfap161 Ammecr1 Fastkd1 Ctu1 Psme3ip1 Psme2 Acadsb D430019H16Rik Coa6 Mrpl42 Klhl34 Serpina1d Asb2
Dhrs9 Tpt1 Rmp64 Fnip2 Vps28 Fxn Hmox1 Atf1 Acer3 Zcchc10 Stat5b Fgf16 Pde6c Pex16 Ccz1 Atp9a Filip1l Ddx59 D5Ertd579e Shcbp1 Snx11 Rpl10l Ndufa7 Aox1 Rab22a
Lats1 Cyp1a1 Nudt5 Gm5141 Arxes1 Gm29427 Dnaja4 Stx3 Uri1 2010109A12Rik Trpm6 Abcc4 Pwp1 Vmac Ephb1 Kcna10 Sun2 Mfsd1 Fbh1 Fam78a Spmip2 Bco1 Riok2 Chpt1 C130032M10Rik
Nrros Cpap Scd1 Rhd Rgs11 Txlng Plxnb2 Ppp1r14a Lipe Msx3 Pwp2 Pole3 Tunar Fgf20 Mnx1 Inca1 Apoh L1td1 Smg5 Scnm1 Ift25 Gfod1 Shkbp1 Lcmt1 Gm12728
Iqgap1 Sgk2 Arfgap2 Tsfm Hyou1 Ociad2 Cdyl2 Henmt1 Gm17662 Mbnl3 Depdc5 Aurkb Marchf10 Fam117a B4galnt2 Dipk1c Gmcl1 Ift38 Mtbp Angpt2 Ift56 Mff Igkv8-30 Ythdf3 Rps2
Baz1a Ncan Cdh17 Sgsm3 Gtpbp1 Psph Bmf Mas1 F10 Tmem154 Orm2 Zpbp2 Alox12b Slc25a38 Bcas2 Slc75a1 Polg Fer1l4 Etnk1 Lfng Aldoc Gm15737 Or9s14 Srsf9 Neu2
Psrc1 Ufsp2 Rnf40 Hif3a Dtx1 Wdr26 Tbx20 Homer1 Dnah12 Dck Lrp10 Gjb4 Myo18b Pabpn1 Csf1r Fam53b Adgrf5 Eda Adamts3 Got1 Ifih1 Rala Or4c29 Xpo4 Nudt8
Nek7 Septin14 Tfcp2 Fcf1 Ndufb4 Cd302 Tet3 Ptpn2 Ryr2 Ak2 Cers2 Jhy Cntnap2 Scarf1 Homer2 Oxa1l Pik3ca Or13c9 Bub1 Terf2ip Mtr Ccdc112 Micu3 Eefsec Capn11
A130051J06Rik Wwc1 Dcaf13 Gltpd2 Commd1 Fat4 Pax7 Rad50 Rhbdf2 Bola3 Uso1 Cep20 Als2 Clec4a2 Sigmar1 Hes3 Cln3 Cd300c Sin3a Fktn Lrp12 Slc38a6 Atg9b Qpctl Glt6d2
Ankrd27 Lgals8 Klf16 Rps17 Spata46 Smim20 Arv1 2010315B03Rik Efs Mis12 Frk Gm1043 Lrrc42 Bcl6 Bri3 Tbc1d17 Mob3c Prss50 Igkv4-81 Noa1 Vax2 Tnfrsf11b Sephs2 Armc10 Acot7
Mmp2 Liph Habp2 Garin2 Slc25a41 Pkd1 Zfat Usp31 Dhrs1 Cyp2c29 Slc52a2 Slc44a5 Bricd5 Sulf1 Tex9 Agrn Mrpl3 Hey2 Zmynd8 Spns3 Zfp932 Scnn1g Tmem269 Ank2 Tnfrsf22
Rbp1 Qng1 Mdn1 Cdc50c Reep3 Usp16 Sptbn1 Rps28 Fjx1 Pfn4 Ercc5 Tuft1 4930442H23Rik Ptges Cryab Gng5 Pam16 Cracd Rims2 Slc12a2 Ccnq Ulk2 Wdr31 Mapk9 Pi4k2a
Dusp8 Dennd1b Yipf2 Ntf3 Ercc4 Grid2ip Dscc1 Dennd6b Kbtbd6 Sema6a Cnnm4 Rbm41 Rtp3 Btn2a2 Rab4b Ncapg2 Szt2 Dpp3 Macir Arhgdig Calr3 Zfp951 Idnk Ell2 Azin1
Mxra8 Smim7 Kat7 Trim35 Rras2 Zfp811 Fbxo5 Mitf Caml Lrrc8c Ccdc71l Fbxl13 Polr2k Fads1 Cyrib Gtpbp8 Glt8d1 Smim26 Tut4 Gm5627 Gsk3b Polr3a Adi1 Dennd2a Suox
Dlk2 Cs Flacc1 Sppl2b Gpatch4 Fam98b Itgal Gfm1 Yaf2 Cyp4f40 Tnfrsf9 Pbx3 Slf2 Ptma Nol9 Anpep Kiss1 Smarcd1 Rasd1 Ankrd45 Clic1 Trmt2b Tmem54 Fbxw4 Fbxo24
Tef Zfp180 Mrpl30 Dnajc2 Fanci Lipt1 Dcst1 Tcp10a Mrpl1 Pcyox1 A130057D12Rik Stambp Mtpap Zfp382 Prpf31 Dlx6 Stxbp3 Tmem126a Siglecl2 Prdm16 Fbxo34 N4bp3 Acp5 Ebpl Exog
Rangap1 Rpgrip1l Aplp2 Gm10642 Card14 Tle3 Ddx4 Gins3 Itga7 Icosl Trim28 Panx3 Gm20715 Fmn2 Gna14 Ces2a Snrnp27 Dusp5 C8b Arhgap6 Spmip6 Iigp1 Rufy2 Cep72 Gss
Anxa4 Alpk1 Gm10718 Megf6 Akr1c12 Gm2381 Foxo1 Bach1 Togaram2 Sh3glb1 Pdk2 Sae1 Brf1 Sis Plpp2 Tmcc2 Gm14305 Liat1 Plaat1 Eloa Rps6ka2 Trrap Gstm5 Epc1 Hps1
Gimap6 Nprl3 Rnf122 Ankhd1 Tsc22d1 Zmym1 Hmgcs2 Kdm5b Cacng1 Ppp1r3d Prrt2 Setd5 Slc22a3 Rmnd5a Nup210 Zfp207 Mettl5 Mgst3 Slc36a2 Nob1 Kcnip3 Snx15 Nudcd3 Mmp15 Tead2
Hoxb7 Zdhhc17 Ccdc28b Pdcd5 Paqr4 Kdelr3 Trim30a Hspb9 Ddx52 Pdyn Pcif1 Zdbf2 Czib Ptprz1 Eif5b Skp2 Tex50 Nrtn Fam234a Chrna4 Mctp1 Nr2e1 Vps37b S100pbp Nectin3
Pramel12 Mideas Pln Ccn1 Gbx2 Vmn2r83 Gstp2 Arl4c Sstr3 Rnf187 Zng1 Tmem223 Cd34 Uaca Terf2 Hnrnpdl Kif26b Cd36 Bsg Metap1 Mpnd Saxo1 Ltb4r2 Gan Cnksr1
Wnt5b Slc2a7 Usp36 Mettl23 Ccpg1 Dcaf8l Col7a1 Klhl22 Asic3 Dnaaf6 Vmn2r93 Suv39h1 Gatad2a Hras Slu7 Prelid1 Smad9 Zc3h8 Niban3 2610028H24Rik Myo3b Nwd1 Tmem60 Kifc5b Pla2g12b
Il34 Arhgef10 Lrrc45 Spag8 Fndc7 Mrto4 Krtap5-21 Polr3e Ing1 Myo5a Alyref Zfyve27 Ndufb11b Dnd1 Psg22 Tmem177 Spaca9 Aunip Psma7 Atoh8 Rnf214 Fimp1 Fgg Pcdhga10 Arhgap25
Ccdc192 Bms1 Tet1 Gm10135 Cacng6 Pmp22 Unc5d Tmem160 Prkcz Rps26 Mrc2 Mus81 Smim14 Zfp423 Il12a Rps19bp1 Nxpe5 Wdfy2 Ifi44 Pih1d2 Slco1b2 Kif6 Abtb1 Hnrnpul2 Trim26
Pank4 Eipr1 Dhrs11 Mdm2 Rab3il1 Mrpl45 Enox1 Gprc5a Rpp25l Syt11 Gpr153 Maskbp3 Wbp2nl Pacrg Acad10 Tpcn2 A330017A19Rik Cypt12 Serpinb1a Helq Rnf38 Trim16 Bcl10 Faxdc2 Klf15
Pcdh8 Kifbp Skic8 Mmp3 Gnb4 Dbi Mrps16 Pnpla6 Ccdc70 Sipa1l3 Ganc Kantr Twist1 Parpbp Idh3g Gpr151 Ldhd Noxa1 2900026A02Rik Mrps30 Lhfpl2 A730071L15Rik Slc22a17 Atoh7 Phf8
Pcdhgc3 Usp2 Edf1 Paqr5 Cherp Acyp1 Tdrd3 Slc27a2 Pgpep1 Or5b94 C1s1 Dmwd Cldn1 Efcab3 Srbd1 Crybg1 Pink1 Oard1 Ppt1 Prpsap1 Abcg5 Ism2 Castor1 Hba-x Alg9
Sfxn2 Zc3h11d Glo1 Cdc73 Lman2 Arl1 Prdm9 Zfp566 Cox16 Jmjd4 Tmem101 Ehmt2 Ifnar1 Gm21992 Lmtk2 Gm20390 Dync1i2 Foxd1 Ube3a Plekhg1 Clec2g Grina Gm2a Actl6a Cpe
Mecp2 Slc25a12 Fabp1 Sos2 Gpr4 Gata6 Hscb Rhox8 Trpm8 Klf5 Nt5c3b 1700028J19Rik Cfap74 Tecta Nhp2 Resf1 Zfp810 Cibar2 Rab8a Hpgds Sorbs2 Akr1b1 Stoml2 Rufy3 Cd63
Uvrag Fcer1g Ttc14 Atic Eps8 Cx3cr1 Il4ra Cd9 Inafm1 Lrrc10 Ogfrl1 Ndufb5 Erbin Cd79b Nrip1 Best1 Gpnmb Lrrn4cl Rbms1 Tmem229b Bud23 Tsr2 Ggn Efl1 Garre1
S100a3 Btbd8 Prpf38b Nelfcd S1pr3 Rab18 Strip2 Rab13 Mrpl43 Ap3b2 Gfm2 Vps53 Tdrd6 Kif2c Pax3 Atp2c2 Naa50 Serpina3m Glrp1 Atp5mc3 Vamp2 Fbln5 Cpxm1 Plcb2 Kdelr2
Bhlhe41 Tbx18 Aldoa Shroom3 Bend3 Tut7 Rai1 Cpn1 Myh11 Ap2m1 Nutf2 Ppp1r35 Hecw1 Cnih2 Tbc1d22a Pvr Malt1 Gm44503 Mfge8 Serpinf1 Kcna3 Lsm14a D630045J12Rik Smlr1 Tshz1
Stat5a Gadd45gip1 Serpinb12 Tmem267 Hmgxb3 Bhmt Cfb Sdk2 Tsga8 Mief1 Nmnat2 Spg11 Tmem97 Wnt6 Zfp637 Macf1 Gata2 Anapc7 Sac3d1 Adck1 Tsn Atg5 Lima1 Dusp9 Zcchc12
Tcerg1l Kcnj9 Gpm6b Edar Psmb6 Bckdk Dbil5 Tlcd5 Atf3 Aspa Smtnl2 Gpatch3 Zfp623 Agbl5 Cct8 Mef2b Fignl1 Galnt15 Stk38l Adgrg1 Aven Txlna Tbc1d19 Laptm4b Kif12
Nudc Scamp5 Ugt2b34 Rpl36 2510039O18Rik Farp2 Gdf11 Pomk Syngr3 Tmem63a Ablim1 Zfp229 Gm20458 Zfp507 Haghl Rab43 Rasa2 Arhgap29 Efr3b Tmem108 Usp24 Gtf2i Dcaf6 Bcas3 Gmppb
Fam227b Clstn1 Mosmo Rhno1 Galnt14 Oas3 Klf10 Serpine2 F8a Thnsl2 Tmem131 Fam13c Glyat Eef2 Ddhd1 Tbcb Paxbp1 Kif5c Sucnr1 Aqp3 Rap2c Trappc2b Slc27a5 Anxa9 Ermp1
Optn Nxt1 Arpc3 Zfp971 Hspa8 Pus7l Camta2 Sumf1 Rhox13 Map3k12 Fbxo2 Spr Bicral Inpp5d Glmn Zfp866 Casp8ap2 Zfp36 Alg3 Rab3ip Gcfc2 Mcf2 Rp1 Isoc2a Or2ag2b
Neurog1 Zdhhc2 Nalcn Alkbh7 Arg2 Lrrc46 Tm4sf19 Tbc1d16 Bhmt2 Gca Zfp964 Vtcn1 Tmem63c Alox12 Fars2 Zfp946 Nat8f1 Kcnd2 Stau2 Nicol1 Enpp2 Mterf4 Slc26a6 Mamstr Mt2
Gm26596 Fam120c Rilp Uba7 Ugt1a1 Sh3bgrl Dok2 Elovl7 Spp1 Rnf216 Vegfa Card11 Cd14 Hoxb2 Tent5c F5 Pde9a Polr1has 2310033P09Rik Bola2 Plekhg3 Hk3 Lcat Col5a1 Cox7c
Smim30 Gsto2 Crtc2 Ccr1l1 Sbno1 Ltbp2 Cyb5r3 Ptgfrn Ddx6 Zfp609 Trmt1l Asb11 Ppargc1a Foxp1 Trim37 Gm28036 Atp5me Dmbx1 Tgif1 Fzd10 Gna12 Macrod2 Banp Afap1 Eif5a2
Dusp10 Entr1 Clec2l Nlrp4b Ilkap Tanc1 Fam120a Kdm2b Ankfy1 Zfp182 Arhgef9 Gstk1 Aldh3b3 Hip1 Fbxo10 Arid3c Sack1f Slc23a1 Nkain2 Agbl3 Cenph Taf11 Mrpl48 Dnajc24 Zkscan3
Ggt5 Sapcd1 B3galnt2 Gipr Prmt9 Asap2 Flot1 Mettl28 Gcc1 Dnajc30 Rabl6 Zfp696 Rspo3 Hspe1 Tlnrd1 Camp Gm28308 Cpt1c Dnal4 Mzt2 Ptgs1 Urm1 Deup1 Setd6 Calml4
Wnk4 Tgs1 Rpl5 Slfn2 Echs1 Slc45a1 Zdhhc9 Ppp1r3b Polr1b Sdsl Gid4 Jcad Surf4 Nfs1 Ctnnd2 Rab3gap2 Pnisr Adgrl3 Gm5127 Elac2 Lsm10 Pja1 Lgals7 Ankrd29 Dcbld1
Nans Ssbp4 Pde4b Adam8 Lrrc31 Zeb2 Pnma2 Ly9 Get1 Nell1 Eva1b Tmem45a Tll1 Swap70 1700102P08Rik Gpx4 Purb Gpr137b Dlst Tmc6 Lancl2 Tas2r131 Acaca Igsf11 Hddc3
Jazf1 Ndufaf8 Rhoq Cdc42ep3 Mtnd4 Pde8a Agxt Nos2 Etfdh Abca3 Taf6 Wdr41 Gm17409 Saa2 Rai2 Plk3 Selp Snapc3 Tmem200b Zfp646 Slc26a8 Ccdc14 Mto1 Gspt1 Tsacc
Cisd1 Iglv3 Vkorc1l1 Ankrd17 Magee1 Fut4 Rbpjl Scand1 Cep83 Stambpl1 Klhl26 Dhx35 Zfp989 Gdf15 Scg3 Zfp51 Vwa5a Bcl11a Cyp3a59 Lratd2 H2-Q10 Chst15 Aspm Sema4g Magee2
Ddx21 Ccdc184 Utp15 Sfrp2 Prpf8 Nhlrc2 Sctr Zfp532 Kcnip1 Nbas Cidec Yif1a Tspan6 Kyat1 Tnp1 Unc45b Hoxd4 Mphosph9 Tada2a Mybphl Tesc Trim5 Vangl2 Klc1 Gm43552
Mef2a Slc6a21 Ush1c Uap1 Dmrt2 Chrna9 Cmip Cdip1 Sox1 Gm28557 Bphl Herc6 Cyp4f17 Vegfd Gask1b Gemin8 Tubb1 Tubb3 Acox1 Hnf4a Tbc1d4 Pnma8b Acot12 H2ac25 Zmynd19
Map3k11 Keg1 Mef2d Hectd1 Ecd St6galnac3 Cd7 Cavin3 Heyl Pde12 Cdipt Slc6a8 Zw10 Atg14 Tmem190 Pax6 Csnk1g2 Endog Cap2 Slc25a4 Snrpf Arhgap23 Slfn5 Klf13 Mrps15
Naa12 Rnf19b Tnfrsf26 Zfp524 Park7 Gm29666 Tnni3k Zfp438 Trim30b Kri1 Paox Lin37 Snn Fcna Rab36 Ewsr1 Gm10447 Zmynd10 Commd9 Ccdc124 Bhlhe40 Krtap19-5 AU041133 Rab33b Tk2
Gper1 Phldb3 Trp53i11 Fez1 Cpt1a Cenpl Fermt1 Fam161b Jph1 Mydgf Angpt4 Shisa4 Unc50 Fmo1 Prrc2a Sapcd2 Noazfp Gm11116 Acbd7 Ccdc117 Slit1 Cep128 Tjp3 D7Ertd443e Ets1
Sar1b Sgcg Hoxa9 Ost4 Atf6b Knstrn Lmo1 Etf1 Dnajb7 Eif2b2 Ca9 Mcph1 Zfp398 Gfod2 Agtpbp1 Inf2 Pde7b Eid2b Mageh1 Ell3 Bend6 Armcx4 Nkapl Grk5 Elp2
Itgav Dock10 Eps8l1 Fzd8 Ppp2ca Oxsr1 Tyro3 Gm9978 Prkag2 BC049762 Gm9 Cpne3 Gatc Vps35 Fut7 Bahcc1 Syf2 Cypt1 Mapkapk5 Gimap9 Dynlt2b Nrsn2 Cfh Scfd2 Rad51ap1
Mief2 Exoc3l4 Cenpa Elf2 Puf60 Gpd2 Zfp954 Gm9958 Col8a2 Stk3 Slc39a1 Rgcc Zfp523 Cmklr2 Usp3 Dock8 Ift54 Bdnf Capzb S100a6 Dstn Ybey Gosr1 Or4b1 Shc4
Samd5 Evl Mon2 Otud6b Gm3739 Fkbp5 Clec2d Adora3 Ppp6c Trappc6a Cxcl11 Slc12a8 Mterf2 Cldn12 Zc4h2 Plppr1 Tle4 Slc16a2 Rnf151 Prcc Haus6 Orai2 Srgap2 Gnao1 Brsk2
B4galt7 Cyb561d1 Gbp11 Mims2 Ube2e3 Vkorc1 Iba57 Ubxn8 Ahsg Pex19 Pwwp2a Hhipl1 Fbxo25 Avl9 Mmadhc Tox Tmsb15b2 Erbb2 Cdc6 Slc66a3 Kif20a Cd300a Xkr9 Cimap2 Anapc10
Nudt16 Tecrl Actr3b Aoc3 Crat Vps26b Lpcat2b Alg6 Lpar6 Txk Ydjc Necab2 Neurod6 Kpnb1 Apeh Cul1 Cnpy4 Thrb Ccdc179 Slamf6 Cxcl1 Amer1 Ceacam10 Rassf2 Helb
Rax Ern1 Acta1 Tnfrsf10b Sgf29 Nptx1 Slc46a2 Tdrd1 Pelp1 Or10j3 Fam72a Sf3b3 Islr Zbtb7b Itgb6 Cyp2s1 Ctnna3 Zfp12 Atad2b Hopx Or5p78 Rsad2 Pdxk Dek Brinp1
B4galt3 Ubtd1 Ube2a Vps35l Aanat Nrbp2 Adipoq Prr5l Morc2a Slc7a15 Pnrc1 Map2k1 Fndc3a Acsm5 Plcxd2 Magoh Gm10684 Pds5b Trpt1 Med6 Dbndd2 Mthfd2 Srpk1 Gm2174 Phb2
Prr23a1 Or5d16 Mrpl18 Tceal9 Hoxa2 Gcgr Ttc39a Acad9 Zcchc8 Xpr1 Insrr Lrrc3b Ccdc136 Nkx2-1 Acot1 Cpeb1 Zic3 Kidins220 Prrc2c Cpd Hoxd10 Wiz Washc4 Purg Golga4
Rexo5 Map6d1 Pdlim7 Pla2g15 Odf4 Map1s Ngb Akr1b8 Mdga2 Armcx2 Cd248 Ermn Kmt2b Pde1c 1700028K03Rik Rab11a Lrrfip1 Traf3 Tbc1d12 Stkld1 Armh1 Art3 Zfp949 Adam1b Tmem45b
Gstm7 Sharpin Emp2 Borcs5 Rtf1 Fgf15 Gm11175 Sash1 Sdr39u1 Or12j4 Atxn3 Wnt5a Ankrd44 Syn1 Msantd3 Ubr1 Atp10d Tmem185a Heca Odf2 Pals1 Vinac1 Clns1a Oas1c Or1e23
Zfp830 Fam170b Fhl3 Cdca2 Plekhm2 Fryl Bag6 Adat3 Armcx3 Cp Fam174c Ppt2 Maml1 Comtd1 Emx1 Usp40 Furin Map2k2 Emc2 C2cd2 Carnmt1 Sebox Dok7 Zfp626 1700013H16Rik
Pbxip1 Cimip2b Srp68 Ighv7-4 Slc16a7 Nos1 Rimklb Cblb Nek4 Disp1 Gdi1 Chchd2l2 Med1 Igf2bp1 Sh3glb2 Spib Huwe1 Tlr2 Samd1 Arfrp1 Cimap1c Txnrd1 Ppp1r16b Nes Utp4
Atxn7 Selenof Pax2 Dapp1 Pfn1 Sh2d7 Zfp28 Lrwd1 Nop2 Prss8 Lypd6b Espn Bora Mfap2 Gpr156 R3hcc1 Cdc42bpa Cped1 Kcnj4 Mcm3ap Or10j3b Tradd Iars2 Mastl Mrps17
Tmem220 Msh6 Gpr108 Irf2 Immt Gid8 Tarm1 Kbtbd3 Sos1 Zfp791 Drc8 Or10p22 Trmt11 Gcnt1 Hlf Rerg Clasp1 Otud3 Sec16b Ahnak Coq9 Nop9 Uqcrc2 Sf1 Pgm2l1
Specc1l Ahcy Rnmt Rbm27 Bbof1 Hs3st1 Enox2 Naa16 Ercc6 Cdc26 Angpt1 Lifr Fbxo46 Cpsf6 Pbld1 Tlr4 Eri2 Egln3 Catip Wwtr1 Azi2 Col18a1 Cfap53 Mex3a Mtss1
Ntf5 Ap4e1 Rictor Cisd3 Ppp3cc Dennd1c Dnaaf2 Pnp2 Trim6 Sult5a1 Ly86 Taf1b Zfp341 Snx24 Rpp25 Adora2a Scap Zcchc3 Ccl22 Taar7d Wdr36 Qtrt1 Tia1 Igsf9b Tbc1d32
Mrgprf Rab14 Rxrb Slc35e2 Ly6d Tbl1x Mobp Slc17a9 Mtcl2 Anp32e Tert Vil1 Cct7 Zfp759 Srebf2 Oasl2 Casc3 Cyp2j9 Or8k16 Hyls1 Ifitm1 Pigb Pcdhb11 Fkbp1b Smpd5
Cln8 Fhit Polr2j Zkscan17 Scyl2 Srek1ip1 Ctla2b Gins1 Creb3l1 Rptn Slain2 Ahi1 Adsl Mad2l2 Slc9a2 Nmb Napa Stra6 H2-T24 Pyurf Sall4 Pspc1 Kctd12 Slc29a1 4933402N03Rik
Blcap Immp1l AW146154 Fgr Rnase1 Grin3b Epha4 Syt9 Drc3 S100a8 Krr1 Emilin2 Stk11 Tollip Syce2 Clk1 Alppl2 Vps36 Sec13 Iws1 Llph Atp8a2 Mpv17l2 Hgd Vcf1
Mef2c Gm10699 Wdr5b Dnajc5g Eno3 9430097D07Rik C1qa Dazap1 Fam89a Cbx1 Plekhb2 Atf7ip Ccdc121 H2-T25 Rarres1 Dimt1 Mcur1 Ube2m Clec4n Ppp4r4 Bok Rhag Sipa1l1 Cfap184 Wscd1
Slc71a2 Got1l1 Pan3 Spats1 Penk Hand2 Bpifb5 Nhlh1 4833439L19Rik Nabp2 Rab11fip4 Dnph1 Pbdc1 Atp5pb Relt Acp6 Mxd1 Zfp235 Ccnjl Senp8 Ube2l3 St3gal3 Polq Adm Nopchap1
Nox4 Nt5el Smarcad1 Efcab12 Noc4l Jade2 Cln5 Pign Bivm Nkap Brd9 Mfsd2a Rtn4ip1 Arsg Mcmbp Ranbp3l Clmn Atpaf1 Klhl38 Psmd14 Map4k3 Mecom Zc2hc1c Gstm4 Gm13889
Sec24b Myl12a Ccnh Selenov Ccr5 Poldip2 Rgs6 Thy1 Kti12 Kpna1 St3gal6 Ceacam19 Sfxn3 Slc4a1 Dcxr Pa2g4 Serpina3c Thsd1 Usp49 Afap1l2 Traf2 Uck1 Cyld Cbx6 Galk1
Pold3 Tmem238l Cfap410 Tomm7 Ampd3 Pycr1 Camkk1 Ssr1 Lgals2 Slc34a2 Stk32c Nme1 Mccc1 Sec61g Dnase1l1 Timeless Sh2d5 4932414N04Rik Ift57 Cog1 Il17ra Etfbkmt Ednra Dap Ccdc47
Unc119b Spice1 Hp Snx31 Adamts7 Mamld1 Gtf3c2 Ireb2 Atp6v0e2 Pid1 Cert1 Slc35a4 Pms2 Stk11ip Nphp3 Ctso Zfp157 Inppl1 Rbm28 Mtrf1l Lyplal1 Gyg1 Pdpk1 Rps6ka3 Dock4
Tpm1 Gpalpp1 Zfp11 Dbr1 Ambn Lrrc15 Sntg2 Hacd1 Zfp647 Rapgef4 Dmrta2 Fhip2a Ikzf2 Slc25a43 Rpl39 Fbxw11 Igdcc4 Smurf2 Clic4 Fdxr Abr Igkv5-37 Lhfpl7 Ddn Stip1
Prickle3 Lztr1 Tmem240 Tiam2 Lrrc41 Ddo Nfya Thsd7a Ap3s1 Aldh4a1 Dsc2 Specc1 Pex6 Nus1 Fkrp Nxph3 Tatdn3 Ankrd22 Rars2 Aup1 Fxyd5 Dmpk Tipin Dph2 Slc27a3
C1qtnf12 Olfm3 Zbtb8a Dmgdh Crebzf Phldb2 Garin1a Sec31a Apex1 Snph Shmt1 Nphp1 Smg1 Pik3cg Rheb Copb1 Stx5a Tex53 Glipr1l1 Ube2r2 Gm11146 F2rl1 Efhc1 Ift172 Gdf3
Rbm25 Gtf2a1l Mccc2 Rps27 Dusp2 Mpp2 Cep57l1 Zfp977 Ramp2 Pak6 Mad2l1 Nelfa Dclre1b Med13 Rassf7 Rnf103 Itga6 Tnfaip8l3 Nhlrc3 Acbd4 Fads6 Syngr1 Tsnax Smarca4 Srsf5
Prelid3a Acoxl Pmaip1 Zfp119b Add2 Ppp4r1 Tm4sf5 Golga1 C3ar1 Esrp2 Slc26a10 Abcg8 Commd6 Treml2 Agpat2 Adgrl2 Fem1c Sdk1 Sbp Trank1 Klf17 Tff2 Pts Gpr173 Sectm1b
Fabp9 4930519P11Rik Krt16 Eef2kmt Pltp Cables2 Pgc Cdrt4 Zbtb25 Phlda1 Or4f14b Metap1d Chic1 Cntnap1 Tfpt Fam209 Kctd11 Dmrt1 Vamp9 Scml2 Mettl13 Ntn5 Rnf126 Bche Glrx
Stk4 Igsf1 Dhdh Tac1 Prdx5 Nvl Adprs Pde5a Ugt2b35 Tmigd3 Mapk4 Tnfrsf14 Fsip1 Setmar Dhx36 Cdt1 Stk38 Rpl9 Ankrd66 Hmgb4 Oscp1 Gp5 Tnk1 Rbm17 Txnl4b
A730061H03Rik Zfp385b Ccdc50 Gramd2a Apoc1 Clp1 Tyw3 4930513O06Rik Traj17 Usp20 Ccm2l Pgm3 Trim39 Kcnn1 Zfp970 Actl6b Tmem185b Zdhhc18 Igf1r Srrm2 Arf5 Inava Lhx3 Tspan4 Atpsckmt
Nkx6-1 Sec23b Aldh6a1 Grin2d Pla2g4d Cbln3 Alox5 Acads Mettl8 Cux2 Taf5 Stag3 Amigo1 Nsmaf Tmem147 Cercam Sox5 A2m Itpk1 Lax1 Smok2a Ticam2 Pou5f1 Stxbp5 Chst11
Dut Cbl Fst Tmem38a Ralgapa2 Med15 Rras Hist1h2ap Cabp1 Iqsec3 Hif1an Madd Niban2 Taf15 Usp6nl Igfbp4 RP23-233O1.1 Hdac5 Vopp1 Pgbd5 Grwd1 Btbd1 Naglu Adra2b Zfp273
Prodh2 Tpgs1 Crygc Itgam H2-Aa Rhebl1 Cfap52 Psmd13 Tdrp BC106179 Apold1 Eif4a1 Zbtb24 Pigt Nid2 4930474N05Rik Nktr Pigs Fdps Gnb1l Pml Tspan10 Rassf4 Gm826 Cfap65
Dph5 Ces1f Mrc1 Cd2bp2 Agpat3 Tcp11l1 Plcd1 Cnot7 Rrm2b Pycard Asnsd1 Slc10a7 Nxt2 Pkm Slc39a7 Nudt1 Htatip2 Serinc1 Zfp667 Cep162 Psmc1 Tns3 Akap8l Igflr1 B230307C23Rik
Saxo6 Ubald1 Rpl3 Marchf6 Sdf2l1 Myh7b Slbp Hjv Prss46 Ppp4c Cacng2 Fam53c E130208F15Rik Rab30 Gas1 Otud7a Trmu Dmac2 Mast4 Mrtfa Tshr H3c2 Sp2 Tmed10 Itpr3
Rnf34 Zfp212 Rpia Thpo Crybg2 Plekha3 Ankrd65 Topbp1 Susd6 Lman1 Hnf1b Ppm1l Armc2 Wdr53 Plk2 Dlx4 Zdhhc4 Ndufb8 Foxa1 Ptdss2 Decr1 Rpl22l1 Itga4 Ube2w Bcar1
Leap2 Agt Agtr1a Atp2a3 Dnah7b Mkln1 Ccno Clec7a Tnfrsf1b Crygb Lmbr1 Tbc1d20 Slc3a2 Zfp764l1 Rwdd4a Sirt4 Dars2 Ifit1bl2 Krt19 Uhrf2 Serpina7 Tcof1 Tmem217b Nat8f2 Timm21
Tmem204 4933406P04Rik Krt10 Stk35 Gm3468 Arhgef6 Rpp38 Ptpdc1 Lin7c Zbtb20 Nsl1 Igsf6 Tspoap1 Fsip2 Depdc1b Hrg Zc3h12d Or6s1 Sod1 Ltbp4 Cnpy2 Khnyn Ak7 Mlx Pigv
Ogn Yars1 Arhgap1 Cxcr4 Gata3 Krtap6-6 Vamp5 Pdcd1 Prelp Nubpl Gpt2 Cacnb4 Rnf11 Nsun2 Adpgk Cilp2 Cfap77 Abcb7 Oprl1 Dab2ip Mindy3 Pusl1 Ifngr1 Rad51d Rbpms2
Agpat4 Hao1 Trp53bp2 Maip1 H2az2 Uimc1 Angel2 Actc1 Pdcd7 Slc25a3 Fmnl3 Myom3 Zfp61 Golm2 Arhgap35 Tmem245 Cox7b2 Lypla2 Nova2 Ptpn13 Cacna1s Slc46a1 Xaf1 Zfyve21 Slc26a5
Or2b28 Sgta Ncbp1 Ttc32 Kif18b Lsm7 Polr3f Bloc1s3 1600014C23Rik Eif1ad Apba3 As3mt Catsperb Grep1 Trp53rka Diablo Myocd Sarnp Eea1 Batf2 Oosp1 Mmp23 Rnase11 Mga Il1rn
Corin Fam241a Gnal Dnaaf4 Cylc1 Ints9 Ifi207 Cd55 Rhot2 Eif4e1b Pcnp Gykl1 Ikbke Mtfr1l Syngr4 Sh3gl1 Pak1ip1 Paics Gpihbp1 Timm22 Baiap2l1 Rnf6 Sgsm2 Clec12a Wbp1
Man1c1 Zdhhc22 Syngr2 Rabep1 Plekhh3 Elk4 Lrrc8a Trip4 Plekhm1 St6galnac2 Sh3pxd2b Ccdc25 Micu2 Kcna7 Armcx6 Ccdc134 Dis3 Ptk2b Parp16 Dnajc7 P2ry10 Cryba1 Tamm41 Uvssa Nckap5
Saxo2 Zmym5 Anapc11 Lpar1 Atp6v0c Bmp8b Gm20547 Il6st 4933428G20Rik Ibtk Rgs20 Actr10 Ndfip1 Exosc2 Rnf181 Ppil2 Gmpr2 Tmem63b Efnb3 Ptges2 4930579F01Rik Cep89 Serping1 Pcdhga4 Cerk
Larp6 Prxl2a Gm42957 Elf5 Mrpl24 Or7g34 Sptlc2 Oaf Smim19 Trim54 Cass4 Tuba1a Ier3ip1 Grifin Adk Tmc3 Entrep3 Cfap61 Ptgis Ppp1r12c Hoxc10 Nsun4 Nme8 Bend4 Prpf19
Socs5 Lats2 Prickle4 Tnr H2az1 Gcnt4 Klhl12 Xpot Galnt7 Pcbp4 Rlf Acap1 Myl3 Nr1h3 Fbrsl1 Msl1 Nol11 Eme1 Egfl7 H2ac1 Ebp Ica1 Pepf Brd4 Rnls
Ddx19a Inip Tmem231 Rho Klhl30 Rps12 Prr14 Or7d10 Mst1r Ang2 Ptges3l Uqcrq Arfgef1 Zup1 Tceal1 Bcl2l13 Commd7 Fam81a Klhl32 Smad2 Wdr62 Pglyrp1 Hmbs Mrpl35 Lamtor3
Ilf3 A930003A15Rik Rbm45 Olr1 Abhd11 Nsun7 Fto BC051019 Nyap1 Anapc1 Plpbp Nol4 Slc1a2 Reck Cfap46 Naalad2 Poln Pld1 Ptcd2 Pak4 Hoxc4 G2e3 Oas1a Lhx9 Dennd3
Stt3b Nol7 Ggct Pde6d Pdhb Pheta2 Gpr146 Pspn Tcerg1 Commd3 Smpd4 Fam167b Xrcc4 Efhd2 3300002I08Rik Guf1 Cdc25c Or8b8 Pop7 Atp11a Brcc3 Nck1 En2 Dr1 Nrg2
Ehd1 Meioc Pik3c3 Nae1 Gmds Tmco6 Lamtor5 Ssbp3 Zfp239 1700020L13Rik Tent5b Slc25a16 Tbc1d2b BB019430 Nol3 Zc3h13 Lcmt2 C1ql4 Mat2b Napg Ccnf Rhoj Kdm5d Impa2 Nono
Pcgf3 Pcnx4 Mynn Clptm1 Tfdp1 Vipr2 Mast3 Colec12 Pfkp Jund Perp Ttll3 Gsk3a Cpsf3 Lin28b Trpv2 Tomm20l Brd7 Lrp5 Fastkd5 Cacul1 Lamb1 Prdx1 Cep68 Cdca4
Eri1 Peli3 Tiprl Glyctk Shq1 Gm3248 Vipas39 Cog6 Phykpl Capn3 Coprs Prpf40a Mx1 Hyal3 Alg10 Fpgs Htatsf1 Ttc9b Mpp4 Gp1ba Slc38a7 Prorsd1 Golt1b Fibin Kdr
Pex26 Fkbp8 Tab3 Cox10 Exoc3 Gtf2a2 Stx4a Rlbp1 Pprc1 Arsa Vmn1r4 Rell2 Casq2 Tmem65 Arl6ip1 Or1o4 Mex3d Calcoco1 Kif11 Knl1 L2hgdh Lsm1 Dzip1 Fam181a Mtpn
Gnat2 Cebpe Osbpl5 Bdh2 Gm14444 Unkl Rprd1b Peli1 Plk1 Il15ra Tbca Phtf2 Tlx2 Ptpn3 Snrk Wdr37 Insr Hck Cetn3 Tyw2 Clcc1 Gcat Mrs2 Elp4 Chm
Wtip Actr1b Ide Daam2 Nsun5 Zfp457 Vezf1 Gdpd1 Enkur Gm20503 Ugt2b1 Il17rd Man2b2 Nup160 Klk1 Aar2 Larp1 Ctdsp2 Arhgap28 Mtus1 Ttc21a Catsperz Ddx46 Nufip2 Ei24
Zfp82 Robo2 Met Hnrnpa2b1 Nat14 Slc25a14 Trim44 Strn3 Nrg4 Hirip3 Or4p21 Pgm5 Cirbp Upf1 Snx21 Egflam Emp1 Zfp512b Nrn1l Glul Jchain Trim47 Slc60a1 Abca16 Hivep1
Rpl18a Themis Fgf14 Anln Naxd Paip1 Imp4 Arrdc4 Phtf1 Ube2h Or1e1 Ccdc59 Dpf3 Limch1 P2ry12 Hook2 Myf6 Ip6k3 Arid1a Hnrnpa0 Aldh1a2 Sec11c Rorb Hnrnpr Wipf1
Zeb1 Cadm2 Arih1 Ssh2 Arcn1 Npb Ppat Pkmyt1 Kcnab1 Ccdc191 Zbtb9 Rars1 Anapc4 Kbtbd8 Cdk20 Lmbr1l Cry1 Apod H2bc9 Ccdc125 Supt5 Rfc3 Slc25a11 Man2a2 Lyl1
Slc25a10 Slc5a3 Ube2v2 P2ry6 Fut1 Gga1 Fam111a Ptpn9 Rasd2 Ankib1 Gria2 Phf11a Tlr7 Abhd17c Slc7a5 Sh2b1 Babam1 Eid1 Smox Rrp9 Ttc1 Haus1 Tssc4 Pak1 Nxn
Smarcal1 F830045P16Rik Apoa2 Prag1 Dsg2 Ap1s1 Ftsj1 Spcs2 Wbp11 Mtmr10 Gla Mbd3 Hadhb Ccdc200 Traf3ip2 Prr3 Cox4i2 Metrnl Tob1 Sod2 Pcdh9 Tnik Or5ae1 Rhbdd2 Dchs2
Dctn6 Zfp395 Olig1 Baiap2 Zfp995 Mt4 6430548M08Rik Hectd2 Pcdhb16 Slc5a7 AI854703 Urb1 Ctc1 Msh2 Rusc1 Snrnp200 Hsd17b1 Ehf Crmp1 Snrpb Esco1 Eif4g1 Hsdl1 1700019A02Rik P4ha2
Nars1 Pmpca Pou6f1 Serpinb9 Atoh1 Slc49a3 Crem Zranb2 Steap2 Ak4 Gm10645 Dnaaf5 Arhgef15 Pomt2 Samd9l Dpysl3 Garem1 Ovol2 Cops4 Niban1 Ttk Arhgef37 Anxa6 Myo3a Gins2
Tm2d1 Capza3 Phka2 Gm20517 Nr3c2 Akr1b10 S1pr5 Tbc1d2 Tnfrsf12a Fra10ac1 Dhx8 Pth2r Inmt E130116L18Rik Plekha5 Ptger2 Acot2 Surf1 Bltp1 Slc6a2 Vac14 Wars2 Ybx1 Gm21974 Lyrm2
Trmt13 Golt1a Rad9a Grcc10 Pafah1b1 Gpc3 Serbp1 Mthfsl Ss18 Dlg3 Kcnj12 Eno1 Mrps28 Tepsin Drc11 Prkg2 Dok1 Dock1 Wnt11 Fbln7 Arfip2 Lrrtm2 Krt90 Pdk1 Ap3b1
Phlda3 Tasor Npy2r Slc36a1 Jagn1 Wdr43 Lrrn4 Mrrf Fas Pgam1 Sh3pxd2a Tor1a Tex101 Washc5 Chmp5 Snrnp35 Or5t9 Cnih4 Cwc22 Cenpw Ndufaf4 Shoc2 Iqgap3 Derpc Tcea3
Thap3 Dio3 Thumpd1 Mvb12a Aggf1 Ahcyl2 Arl4d B3galt2 Tafa3 Atp1b1 C8g Cep152 Zbtb4 Ube2g1 Slc35f1 Hdac6 Rundc3b Snx29 Dgka Tmem150a Arf2 Ptpn12 AI987944 Ankrd1 Ash2l
Snrpa1 Mpzl1 Cd46 Pitx2 Mrpl17 Slc66a1 Clcf1 Krt20 Wdr46 Pole4 Rnf168 Fxyd3 Dnase1l3 Tmem114 Exosc4 Rab3c Sf3a2 B3galt4 Sostdc1 Foxj1 Csl Zfp36l1 Tsc1 Timp4 B2m
Zfyve1 Ganab Shh Spire2 Rwdd1 Trim24 Lin54 Nup93 Dnajc9 Aldh3b2 Saal1 Chst3 Rad52 Rnf145 Bmper Necap2 Fbp2 Cwf19l2 Cd44 Kcns2 Gm3625 Camk2g Thoc7 Prkrip1 Timm9
Thbs3 Lhfpl4 Nle1 Rbm22 Atosb Plekhg5 Trp53i13 Kif15 Aplnr Zfp420 Ppif Prrg4 Or1e1f Nampt Eif3m Dusp22 Dram2 Zcchc17 Trip6 Rarres2 Ucn Mfap5 Grik2 Sap30 Irf1
Nfkbid Jpt2 Sema4f Shc3 Sf3b4 Sypl1 Spn Pcdh18 Scn2b H2bc14 Cops2 Gm12185 Prdm14 Gm16253 Pigw Etl4 Ifi205 Ascl4 Rasgrp3 Cibar1 Samd12 Zc3h7a Pick1 Larp4 Nr1i2
Dnttip1 B3gnt5 Hmbox1 Dlg5 Myl10 Spin1 Cntnap5b Zfp598 Taf4b B3gnt3 Cdk8 C1qtnf7 Pard3b Washc1 Cggbp1 Ap4s1 Lrfn4 Tgfb3 Grk3 Ensa Map3k3 Erc2 Cox6b1 Rbm39 Lysmd2
Idi1 Il1rl1 Yju2 Drc10 Casq1 4930507D05Rik Tmed5 Cotl1 Zfp268 Meis2 Cfap36 Rbmxl2 Tbc1d10c Gprc5c Reps1 Crip1 Raph1 Tmub1 Apaf1 Trim27 Gna11 Padi6 Nbeal1 Crb1 Med7
Jak1 Pde4d Rgn Fndc10 Gpaa1 Slc35e3 Mrpl47 Cdc25a Cyp27a1 Gm5468 Fam124a Slc2a4 Pcsk4 Dnajc28 Afg1l Papolg Sertad1 Thada Ptpn21 Tpr Tagap Zfas1 Msrb3 Csnk1g3 Rgs8
Mmp11 Rrm2 Riox1 Kank1 Phf20 Lzts3 Hipk1 Haus4 Desi2 Igsf23 Lmln Zfp384 Lilra6 Csnk2a2 Prox2 Celsr3 Pramel6 Slc33a1 Emb Kdm5a Msh5 Glt28d2 H1f3 Ppl Socs2
Rpl41 Zmat3 Mavs Sel1l Map4 Cfap20 Zfp867 Ddx39b Chrdl1 Tnfrsf1a Ccdc24 Ccdc88a Vcan Epg5 Slc2a10 Fanca Plag1 Trappc11 Fxyd2 Oser1 Pigz Aadac Use1 B3gnt9 Hspa1b
Zbtb17 Pgrmc2 Rbm19 Ccdc92b Trip12 Septin7 Clic5 Prss51 Vps33a Dcdc2c Zfpm1 Gtpbp10 Cpt2 Ldlrap1 Acvr2a Tmbim7 Vwc2 Siglecg Arsb Grin2b Rps6ka6 Arhgap39 Gnas Uxs1 Tmsb15a
Aadacl2fm1 Stard3nl Pla2g7 Gm5784 Utf1 Fbxl6 Cd48 Nudt2 Sars1 Rab38 Eif1b Cd200r3 D930048N14Rik Cln6 Arid4a Psma2 Card6 Fyn Paqr6 Ppig Dok4 Hk1 Rlim Vti1b Fkbpl
Cdc42bpb Pigh Pard6g Dtx3l Eeig1 Ssna1 Sbsn Cyfip1 Ebag9 Hmgb2 Adrb1 Nckipsd Hdac1 Trib1 Rps13 Sowaha Nde1 Saraf Exosc10 Gml2 Clint1 Alg8 Ighv1-74 Kifap3 Cetn4
Inhbb Gucd1 Pfas Bcs1l Nudt22 Polr2e Adprh Col1a2 Skint6 Ube2s Cnpy1 Eif3j2 Thbs1 Ccl27a Tmem219 Pknox2 Pfkfb3 Pstpip2 Endov Rps9 Tnfrsf13b Ppil1 Morn3 Mrpl38 Ap1g1
Gnaz Mllt1 Ppp2r1b Osm Smap1 Abi3 Fgf4 Eny2 Pus3 Adamts2 Xylt1 Gypa Ago3 Cwc25 Mc5r Htra2 Acvr1b Anxa1 Sacm1l Rgs10 Nrep Prnd Hipk2 Ikzf5 Mysm1
